# KPNYN

Organism: Homo sapiens
Source: Harmonizome dataset DepMap CRISPR Gene Dependency
Set type: cell line
Association: gene-cell line associations by sensitivity of cell line to gene knockdown
Measurement: relative cell proliferation

Neuroblastoma cell line (Cancer Dependency Map)

Genes (672):
TBX20, ZNF462, TFAP2B, OPCML, FBXO48, PMFBP1, PARP15, ADGRD1, ZNF528, GPR31, OR13C3, ZNF665, PCNX2, PREP, LEMD1, SDK1, PROSER2, CATSPERE, SLC2A10, ISL1, PRIMPOL, ZP4, FABP7, RIPOR2, ZNF850,
CHIT1, LCN9, HPGDS, SLC39A12, IL13, LY75, HDAC2, SLC10A3, PDE6B, LNP1, TPST2, SIPA1L2, ZNF536, UGT1A1, MARCHF1, HAND2, TREM2, SPMIP3, OR5H6, STMN2, COL9A3, PLPPR5, RIMS2, TMCC3, ATG4A,
RLN1, MAGEB5, DACT2, CIPC, PROK1, USP4, TAS2R4, CHRM2, TDRD12, KDM7A, STX12, NCR3LG1, PDHA2, ZNF615, SLC26A7, FER, CRBN, OR2B3, THAP4, ZNF136, FGG, INHBA, DEFB114, PARD3B, FKBP1B,
DDO, TEX55, OR8H3, XCR1, CLPS, IP6K2, DISP1, C10orf62, CARD11, LGALS4, NID1, RYR1, OR10W1, TMEM186, TSPAN7, ZNF549, PDE9A, SYNE4, CTNNA3, PDE1C, SH3D19, OR5AS1, NTF3, PTPRH, FN3K,
NPC1L1, SLC29A3, PRLH, SLC25A39, TMEM198, DENND2B, DCLK3, APOOL, IQCF3, DTNA, AREL1, ABHD13, ZNF280C, MFGE8, ALDH2, GCNT1, ASCL3, ADD3, GJC1, KYAT1, ZNF354C, MPV17L, SPINK13, OBI1, PRDM11,
TGM6, GOLGA5, TBX18, UROC1, GALNT15, ABCA13, BACE1, ADAMTS8, KRTAP20-3, NXPE1, PYCR1, CDR2, ADCY3, USH2A, S1PR4, SLC5A6, TRIM77, KIF3C, APBB2, BCAS3, RIMKLA, HIGD1B, SPIDR, GDF9, SAMD8,
NPY5R, DCT, PPARD, DUSP21, UBN2, CATSPER3, FZD10, OPN4, GOLGB1, ABCC9, FAM114A1, TNP2, KCNMA1, ADAMTS3, KRTAP6-1, SH3GL3, FGF17, ZNF366, OR5M11, SENP8, SEL1L2, CSGALNACT1, CASP4, DRC8, OR52W1,
OR4D1, ZNF543, GATA3, PDP1, TEX14, STMN3, FAM227B, DPP3, MYCN, JMJD7, HS3ST2, INSM2, SYT17, PSAT1, OR1C1, WRN, CACNA1C, ADARB2, TDRD7, WDR88, ABCB6, ZNF583, SENP5, IL18, XIRP2,
ZNF845, TPP2, TTC39B, LECT2, SPATA16, ACTA1, OR5B3, CD34, ETNPPL, ZNF382, NENF, LRP1, ARSA, DDR2, GPR18, OTUD7A, ADGRF5, MAP10, OPN1LW, PTPDC1, WDR53, SLC26A8, KIRREL2, NXPE4, AGBL5,
ANXA10, FRYL, ZNF599, OR2M2, ZBTB49, ZFP14, SFTPC, MT1F, ACAD11, ITGB8, PLB1, PDK3, COMMD5, ENAH, GPX2, BMP5, DCLK2, NQO2, C18orf54, RASGRF2, DNAAF8, CRYBB3, SCLY, KIAA1549, TNNI3K,
IZUMO3, VANGL1, TOM1, SIGLEC9, DENND5A, ZNF182, ZNF28, RASD2, NTNG2, BRINP3, NHERF4, ZNF669, ADGRB1, TM6SF2, LGI4, SERTM1, SULT6B1, ATP5MGL, CLDN25, TBC1D22B, ACKR4, SEC22A, GUCY1A2, SH3GLB2, PLN,
CACNB4, MSRB2, ZNF416, SYT2, CRISPLD1, SLC17A3, CYREN, KRTAP19-5, RBAK, IL34, ATP6V0A4, NXPH1, ZNF550, LRRFIP2, MOB2, IDI1, IFIT1B, MEIOB, GNAO1, PFKFB2, TSPO2, OR5C1, CHFR, BCOR, ATP1B4,
ADAM23, NONO, EDIL3, SYNPO2L, OTC, NAT2, APOH, ZNF532, CLDN11, ZNF816, UGT1A4, KRTAP4-9, NIPAL2, NLRX1, OLIG1, FABP12, MEI1, ZNF775, FHIP1A, KBTBD2, MARCHF11, OR10C1, SAMD15, SCRG1, GJB7,
SERPINB8, PHKA1, OTOL1, CHRNA9, SNCA, RTL6, SLC34A1, IFT70B, PCDHB16, SNX7, NLRP3, ASIC4, PRR16, ZNF414, RHOC, OR2M5, ASPG, ZNF174, ZNF703, TMED8, ZNF19, SCPEP1, GPR65, THRB, MMRN2,
C5orf47, WDR19, TXNDC8, SREK1IP1, ESRRG, TMEM192, H2AP, TSLIG3C, KRTAP19-7, BTBD9, TLCD4, ANOS1, OR6K2, STK31, SLC37A1, CX3CR1, SLC14A2, TMEM196, MRGPRX2, CSRP1, BEND7, SEZ6L2, PGCKA1, ABCG8, FBXO3,
GSTM4, SMIM3, REXO4, ZNF99, CRYGA, GJC2, C6orf163, TLR6, SAMD9L, ZFHX3, CALHM6, ZNF610, REN, GAS6, VTCN1, ZDHHC3, GPSM2, PKHD1, AVPR1A, LIMD2, ZNF256, PCM1, ASCL5, OR8B12, NELL1,
AMPH, SPOPL, PBX3, NPR3, SIVA1, RNF214, KDM2B, ZNF705B, ZMIZ1, GNA11, IL40, CLHC1, KRTAP13-4, NUAK2, HIBCH, MC2R, AKR1D1, SH2D1B, MAP3K21, HENMT1, IL31, FBXL7, ZNF449, DIPK1C, OR8K1,
PSME4, LTBP2, USP50, OR4A16, PIGF, PRR32, KCNH6, NSD1, LYLDT1, LTF, TNFSF11, ITGA11, HCAR1, XAGE3, LRP8, CLCN5, NME5, HHAT, ZNF287, ASB17, TSHB, CHI3L2, BLID, TMT1A, RBL2,
PON3, ECT2L, EFCAB11, SYNRG, RNF152, NHLRC1, DNAH10, SLC6A16, VAV1, SEPTIN12, OR52E4, SCP2D1, HSPB7, FOXO3, HOXB5, ANKRD33, AKR1B15, HNRNPUL2, FAM177A1, TAF7L, BDKRB2, GLRX3, SERPINA11, ITGA8, DEFB129,
TMEM87A, OR51M1, SLC22A2, ZNF689, HMGN3, KRTAP15-1, ADH4, STS, NDST4, TMEM67, ATP5MC2, PRSS35, PI15, ADORA1, SDK2, OCA2, C16orf96, OLAH, MUC20, DNAH6, ARPP21, SELENOO, TMEM161A, H2AZ2, MATN3,
PTH, MATN2, FGD3, C1orf116, OR8B4, KMT5B, ALPK1, ZNF469, OR5H2, XAF1, ANP32A, MOSPD1, IFT25, DCAF12, SOX13, ZGRF1, WDR6, OR9I1, BEGAIN, FAM3D, CASS4, ZNF800, GOT1L1, SETD3, TREML2,
MPO, SAA4, SERINC5, TASP1, PLPP1, UBE2O, EXOC3L4, SMIM15, POLE3, FZR1, CPO, TYSND1, OPN3, SPAG1, TMEM176A, SPATC1L, SSTR3, HAAO, RIN2, CXCR3, FHL2, RABEP1, GABRA5, PTPN22, LIPM,
BLOC1S6, FAABTP, LDB1, ZNF714, MMP25, OR2G2, CCDC171, ZNF573, FANCD2OS, OR10G4, SLC15A3, NSG2, TBX1, UQCC4, IRS2, CCDC43, OGFR, TMPPE, MGARP, PAK1, TDG, CLEC18B, TRAF3IP2, SLC15A1, MON1B,
COBLL1, SLC71A1, DMP1, BCL2L15, KRTAP22-1, MKRN1, CSGALNACT2, MYADM, ZNRF2, FAM24B, SLC9A3, PLAC1, SPTBN5, SDCBP, ZIC5, ATP2B4, HS1BP3, OR13A1, CNTNAP1, FEZF2, TVP23A, MSI2, LAMC1, NACAD, OLFM4,
BOD1L2, OSBPL1A, AP4B1, NUTM2A, MYL7, CACNA1E, XTBD1, ANKRD22, SIRPD, MANBAL, PRDX3, TMEM176B, RBKS, BMF, B3GALT1, OR6C65, USP20, ADAMTSL1, TMEM200C, CTAGE9, GRM7, PLA2G2A, CA5B, FAM9A, ARHGAP15,
EEPD1, SPSB1, PDGFC, KLLN, GSTM2, REV3L, TMEM205, VAT1L, ASCC1, FAS, SPATA17, OR13C8, SEMA6D, GPR15LG, RIMKLB, SLC12A6, HDGFL1, NEU2, WDR83OS, DIP2A, INS, CIMIP6, DUSP22, VMO1, PLEKHM1,
MMP14, TXNDC16, NRROS, GARIN3, FBXW12, OR2M4, SCUBE1, ZBED4, TIGD4, LST1, RFWD3, SIRT2, FGFBP1, GNRH2, CENPQ, SLC5A1, PARP9, NDUFAF2, HAO2, LIPF, IGFBPL1, SLC22A11

Link: https://depmap.org/portal/cell_line/ACH-000227
